Organism: Bos taurus
Source: Gene Ontology annotations
Aspect: biological process
Evidence codes: IEA electronic annotation

Genes annotated directly: involved in, IEA (5):
SHANK1, MPP2, DLG2, PRICKLE1, CSMD2

GO term: maintenance of postsynaptic density structure
A process which maintains the organization and the arrangement of proteins in the presynaptic density.
Identifier: GO:0099562
Parent terms: is a maintenance of postsynaptic specialization structure
